immunodeficiency 93
Homo sapiens, Alliance of Genome Resources disease annotations

A primary immunodeficiency disease that is characterized by onset of recurrent viral and bacterial infections, particularly with encapsulated bacteria, and hypertrophic cardiomyopathy in the first months or years of life and that has material basis in homozygous or compound heterozygous mutation in the FNIP1 gene on chromosome 5q31.

Identifier: DOID:0061063
Synonyms: IMD93; immunodeficiency 93 and hypertrophic cardiomyopathy
Parent terms: is a autosomal recessive disease; is a hypertrophic cardiomyopathy; is a primary immunodeficiency disease
Evidence codes: IAGP association of genotype and phenotype

Associated genes (1):
- FNIP1 (folliculin interacting protein 1): implicated, IAGP
